Avicennia marina: curated Gene Ontology annotations
Source: UniProt-GOA
Evidence codes: IDA direct assay; IEP expression pattern; ISS sequence or structural similarity

cytoplasm (cellular component, GO:0005737)
- DHN1 (Dehydrin DHN1): located in, IDA PMID:19398349

nucleus (cellular component, GO:0005634)
- DHN1: located in, IDA PMID:19398349

peroxisomal matrix (cellular component, GO:0005782)
- Q9AXH0 (Catalase): located in, ISS

cellular response to light stimulus (biological process, GO:0071482)
- DHN1: involved in, IEP PMID:19398349

cellular response to salt stress (biological process, GO:0071472)
- DHN1: involved in, IEP PMID:19398349

cellular response to water deprivation (biological process, GO:0042631)
- DHN1: involved in, IEP PMID:19398349

response to mannitol (biological process, GO:0010555)
- DHN1: involved in, IEP PMID:19398349
